bendroflumethiazide pharmacodynamics pathway
Homo sapiens, Rat Genome Database Pathway Ontology annotations

The pathway of bendroflumethiazide-target interaction and of the biochemical or physiological responses to drug. The drug reduces sodium reabsorption in the distal convoluted tubule of kidney nephron. Genetic variations can cause differences in the response of the organism to the drug.

Identifier: PW:0002197
Parent terms: is a bendroflumethiazide drug pathway
Evidence codes: EXP inferred from experiment

Genes annotated directly: EXP from SMPDB (34):
- AQP1 (aquaporin 1 (Colton blood group))
- AQP2 (aquaporin 2)
- AQP3 (aquaporin 3 (Gill blood group))
- ATP1A1 (ATPase Na+/K+ transporting subunit alpha 1)
- ATP1A2 (ATPase Na+/K+ transporting subunit alpha 2)
- ATP1A3 (ATPase Na+/K+ transporting subunit alpha 3)
- ATP1A4 (ATPase Na+/K+ transporting subunit alpha 4)
- ATP1B1 (ATPase Na+/K+ transporting subunit beta 1)
- ATP1B2 (ATPase Na+/K+ transporting subunit beta 2)
- ATP1B3 (ATPase Na+/K+ transporting subunit beta 3)
- ATP1B4 (ATPase Na+/K+ transporting family member beta 4)
- CLCNKA (chloride voltage-gated channel Ka)
- FXYD2 (FXYD domain containing ion transport regulator 2)
- NR3C2 (nuclear receptor subfamily 3 group C member 2)
- SCNN1A (sodium channel epithelial 1 subunit alpha)
- SCNN1B (sodium channel epithelial 1 subunit beta)
- SCNN1D (sodium channel epithelial 1 subunit delta)
- SCNN1G (sodium channel epithelial 1 subunit gamma)
- SLC12A1 (solute carrier family 12 member 1)
- SLC12A3 (solute carrier family 12 member 3)
- SLC12A6 (solute carrier family 12 member 6)
- SLC14A2 (solute carrier family 14 member 2)
- SLC1A1 (solute carrier family 1 member 1)
- SLC22A2 (solute carrier family 22 member 2)
- SLC22A6 (solute carrier family 22 member 6)
- SLC38A4 (solute carrier family 38 member 4)
- SLC3A1 (solute carrier family 3 member 1)
- SLC3A2 (solute carrier family 3 member 2)
- SLC6A20 (solute carrier family 6 member 20)
- SLC7A5 (solute carrier family 7 member 5)
- SLC7A6 (solute carrier family 7 member 6)
- SLC7A7 (solute carrier family 7 member 7)
- SLC7A8 (solute carrier family 7 member 8)
- SLC7A9 (solute carrier family 7 member 9)
